Organism: Homo sapiens
Source: miEAA, GO Annotations indirect mature

microRNAs (107):
hsa-miR-545-5p, hsa-miR-1273h-5p, hsa-miR-326, hsa-miR-520h, hsa-miR-218-5p, hsa-miR-892c-5p, hsa-miR-8054, hsa-miR-623, hsa-miR-4742-5p, hsa-miR-6764-5p, hsa-miR-3158-3p, hsa-miR-181b-5p, hsa-miR-218-2-3p, hsa-miR-484, hsa-miR-7-5p, hsa-miR-6840-3p, hsa-miR-193b-3p, hsa-miR-449c-5p, hsa-miR-548a-5p, hsa-miR-548ae-5p, hsa-miR-548j-5p, hsa-miR-4514, hsa-miR-6779-5p, hsa-miR-7153-3p, hsa-miR-149-3p,
hsa-miR-1324, hsa-miR-766-3p, hsa-miR-4692, hsa-miR-1233-5p, hsa-miR-3689a-3p, hsa-miR-4726-3p, hsa-miR-548ad-5p, hsa-miR-520g-3p, hsa-miR-559, hsa-miR-6715b-5p, hsa-miR-361-5p, hsa-miR-548aq-5p, hsa-miR-5088-5p, hsa-miR-548i, hsa-miR-548y, hsa-miR-30b-3p, hsa-miR-548l, hsa-miR-26b-5p, hsa-miR-3689c, hsa-miR-6785-5p, hsa-miR-2682-5p, hsa-miR-548am-5p, hsa-miR-671-5p, hsa-miR-100-5p, hsa-miR-124-3p,
hsa-miR-4446-3p, hsa-miR-548c-5p, hsa-miR-548d-5p, hsa-miR-548au-5p, hsa-miR-548ay-5p, hsa-miR-584-5p, hsa-miR-2115-3p, hsa-miR-548k, hsa-miR-1915-3p, hsa-miR-7977, hsa-miR-92a-2-5p, hsa-miR-6780a-5p, hsa-miR-877-3p, hsa-miR-506-5p, hsa-miR-941, hsa-miR-128-3p, hsa-miR-4796-3p, hsa-miR-4269, hsa-miR-196a-3p, hsa-miR-6799-5p, hsa-miR-548av-5p, hsa-miR-548o-5p, hsa-miR-548w, hsa-miR-758-5p, hsa-miR-526b-5p,
hsa-miR-548ar-5p, hsa-miR-548ak, hsa-miR-2909, hsa-miR-3120-3p, hsa-miR-548bb-5p, hsa-miR-651-3p, hsa-miR-331-3p, hsa-miR-4528, hsa-miR-101-5p, hsa-miR-31-5p, hsa-miR-6778-5p, hsa-miR-548h-5p, hsa-miR-6883-5p, hsa-miR-505-3p, hsa-miR-324-3p, hsa-miR-7106-5p, hsa-miR-3689b-3p, hsa-miR-1296-5p, hsa-miR-545-3p, hsa-miR-29b-1-5p, hsa-miR-4728-5p, hsa-miR-548ab, hsa-miR-615-3p, hsa-miR-548ap-5p, hsa-miR-34b-5p,
hsa-miR-423-3p, hsa-miR-548as-5p, hsa-miR-221-3p, hsa-miR-3927-5p, hsa-miR-4721, hsa-miR-6884-3p, hsa-miR-548b-5p

microRNA set: DNA-dependent protein kinase complex (GO:0070418)
